Organism: Homo sapiens
Source: ChEA3 tissue library, other lower GI
Content: genes co-expressed with the factor in samples of this tissue

Co-expressed genes (300):
AC009014.3, NHERF1, PLEKHG6, DOK4, MISP, VILL, EFNA2, CDHR5, AC007325.2, LMTK1, MYO7B, GLTPD2, AMN, HNF1A, TMEM150B, CGN, MYH14, USH1C, CHP2, REEP6, SLC39A5, CAMSAP3, DHRS11, PLCB3, C1orf115,
CDX2, DGAT1, TMT1B, PRDM16, ESPN, ANO9, FBXO2, GATA6, SMIM24, MMP15, VIL1, HNF4A, ERICH4, ISX, CDK18, NAGS, DDC, EPHX2, ACSS1, CREB3L3, ACY3, CARD10, PRKCZ, CEBPA, CDHR2,
RAB17, GPRIN2, KLC4, ITPKA, CRYBA2, GPD1, PRAG1, HEBP1, IL22RA1, SRC, RPS6KA1, GUCD1, MAPK13, PCK2, CRYL1, MLXIPL, FOXA3, ZFPM1, NPC1L1, ARHGEF16, SCAMP5, URAD, SLC6A20, SCT, NR1I2,
MYO1A, ENPP7, IL17RE, SCARB1, MYO15B, GPR35, PRAP1, NEURL1, EPS8L3, GATA4, PKLR, MGAT4B, GNA11, INAVA, TMEM82, SOWAHA, ANXA13, OGDH, CORO2A, B3GNT8, PEPD, ACO2, PTK2B, SIPA1L3, ARHGAP27,
PLEKHA6, KHK, MNX1, EPS8L2, PRR15L, KCNK5, HKDC1, SLC5A9, B3GNT3, EXOC3, CYP2S1, SLC9A3, SLC6A19, TNFRSF14, KIFC3, RBP2, SACK1E, TRIM15, SFRP5, MAST3, LRP5, GNG13, UNC5CL, ST14, PRKCD,
EXOC3L4, SLC7A7, UCN3, ANPEP, CCL15, TMEM253, SLC39A4, PHGR1, FBP1, FEV, TKFC, MYO18A, FGFR3, CAMK2N1, DGKQ, NGEF, LGALS4, ALS2CL, CRAT, PTPRF, TPRG1L, MST1, LGALS2, MYRF, CIB2,
IGSF23, C1orf116, NHERF4, SACK1G, PBLD, TMEM164, PDZD7, MOGAT2, ERBB2, CDC42BPG, RXRA, TPRN, EPPK1, HECTD3, NHSL3, SLC6A7, RAPGEFL1, PDX1, LMTK3, PLEKHA7, ADAP1, SOAT2, OTC, ACADS, PPP1R14D,
XPNPEP2, FOXP4, CYP27A1, GRAMD4, CDC42EP5, DUSP16, ANKRD9, ESRRA, ACOX2, TMEM74B, ZNF219, CBLC, SLC25A5, GOLT1A, TMPRSS2, PRXL2B, SLC28A1, MTMR11, TJP2, CEACAM18, TRIM14, NEUROG3, SLC22A23, MICALL2, CRACD,
AC098828.3, MYO5B, SMPD3, FGFR4, PHETA1, SLC16A5, RP11-757F18.3, APOC3, STARD10, ACY1, PTPRH, CYP4F12, TRIM10, CIMAP2, DQX1, ABR, TIGD3, GPR142, BAIAP2L2, SYNPO, CES2, NR0B2, FCGRT, TSPO2, CERK,
WNK2, ABCC6, MYO1D, C1QTNF12, ZBTB7B, GSTA1, AKAP1, ZER1, MAP3K11, MFN2, PPARA, MUC13, CLDN23, SFXN3, RFLNA, S100A14, SEPHS2, PLEKHS1, FABP1, CHRM4, GUCA2B, APOA1, CIDEB, C2orf72, BTNL8,
BTNL3, CAMK2G, INSM1, HADH, GDPD2, FN3K, RP11-80H5.5, HAPLN4, ARRB2, NHSL1, EFHD2, HEPH, AOC1, ABCG8, REG4, LTK, INPP5J, ATOH1, FBRSL1, TNIK, NEUROD1, PGM1, DCAF11, STX3, PITX2,
PKP3, FA2H, TRAF4, SMLR1, ESPL1, ELMO3, TPSG1, SLC51B, NKX2-3, BEGAIN, TFF3, HCN3, PLA2G12B, ADGRB2, STK11, DGKZ, GGN, SEMA4G, ACVR1B, KIF1C, APOBEC1, NEURL3, SLC25A20, CRYBG2, IGSF9

Transcription factor: GATA5 (GATA binding protein 5)
